GO term: stereocilium coat
Species: Rattus norvegicus
Database: Gene Ontology annotations
Description: A glycocalyx on the the endolymphatic surface of a cochlear hair cell that coats the external surface of each stereocilium and maintains a small distance between adjacent stereocilia in the bundle.
Identifier: GO:0120234
Synonyms: stereocilium glycocalyx
Parent terms: is a glycocalyx
Aspect: cellular component
Evidence codes: IEA electronic annotation; ISO sequence orthology

Genes annotated directly (1):
- Pkhd1l1 (PKHD1 like 1): located in, IEA; ISO
